# Foxa2

Organism: Mus musculus
Source: miEAA, TransmiR Transcription factors precursor

microRNAs (361):
mmu-let-7g mmu-let-7k mmu-mir-101a mmu-mir-101b mmu-mir-101c mmu-mir-103-1 mmu-mir-106b mmu-mir-1192 mmu-mir-12179 mmu-mir-12180 mmu-mir-12182 mmu-mir-12184 mmu-mir-12185 mmu-mir-12186 mmu-mir-12187 mmu-mir-12188 mmu-mir-12191 mmu-mir-12193 mmu-mir-12194 mmu-mir-12197 mmu-mir-12201 mmu-mir-1224 mmu-mir-124-1 mmu-mir-1249 mmu-mir-124b
mmu-mir-1291 mmu-mir-130a mmu-mir-130c mmu-mir-132 mmu-mir-133c mmu-mir-145b mmu-mir-146a mmu-mir-148a mmu-mir-148b mmu-mir-153 mmu-mir-15a mmu-mir-15b mmu-mir-16-1 mmu-mir-16-2 mmu-mir-1839 mmu-mir-1843a mmu-mir-1843b mmu-mir-186 mmu-mir-1893 mmu-mir-1895 mmu-mir-1904 mmu-mir-1929 mmu-mir-1933 mmu-mir-1934 mmu-mir-193a
mmu-mir-194-1 mmu-mir-1943 mmu-mir-1945 mmu-mir-1946b mmu-mir-1948 mmu-mir-1950 mmu-mir-1951 mmu-mir-1955 mmu-mir-1960 mmu-mir-1961 mmu-mir-1964 mmu-mir-1967 mmu-mir-1968 mmu-mir-1970b mmu-mir-1970c mmu-mir-1981 mmu-mir-207 mmu-mir-210 mmu-mir-212 mmu-mir-215 mmu-mir-218-1 mmu-mir-21a mmu-mir-22 mmu-mir-23b mmu-mir-24-1
mmu-mir-25 mmu-mir-26b mmu-mir-27b mmu-mir-2861 mmu-mir-28a mmu-mir-28c mmu-mir-29b-2 mmu-mir-29c mmu-mir-300 mmu-mir-301a mmu-mir-3061 mmu-mir-3062 mmu-mir-3064 mmu-mir-3066 mmu-mir-3072 mmu-mir-3073a mmu-mir-3073b mmu-mir-3075 mmu-mir-3077 mmu-mir-3078 mmu-mir-3080 mmu-mir-3082 mmu-mir-3084-1 mmu-mir-3084-2 mmu-mir-3086
mmu-mir-3094 mmu-mir-3095 mmu-mir-3098 mmu-mir-30c-1 mmu-mir-30e mmu-mir-31 mmu-mir-3101 mmu-mir-320 mmu-mir-324 mmu-mir-326 mmu-mir-33 mmu-mir-330 mmu-mir-331 mmu-mir-338 mmu-mir-339 mmu-mir-344c mmu-mir-344g mmu-mir-344i mmu-mir-345 mmu-mir-3471-1 mmu-mir-3472 mmu-mir-3473c mmu-mir-3473d mmu-mir-3473e mmu-mir-3473g
mmu-mir-3569 mmu-mir-375 mmu-mir-376a mmu-mir-376b mmu-mir-376c mmu-mir-3960 mmu-mir-3971 mmu-mir-423 mmu-mir-455 mmu-mir-466q mmu-mir-483 mmu-mir-484 mmu-mir-486b mmu-mir-488 mmu-mir-5099 mmu-mir-5101 mmu-mir-5103 mmu-mir-5104 mmu-mir-5104b mmu-mir-5112 mmu-mir-5113 mmu-mir-5121 mmu-mir-5122 mmu-mir-5123 mmu-mir-5124a
mmu-mir-5125 mmu-mir-5128 mmu-mir-5133 mmu-mir-5134 mmu-mir-5135 mmu-mir-5615-1 mmu-mir-5622 mmu-mir-5627 mmu-mir-5710 mmu-mir-582 mmu-mir-592 mmu-mir-599 mmu-mir-6236 mmu-mir-6345 mmu-mir-6349 mmu-mir-6352 mmu-mir-6353 mmu-mir-6359 mmu-mir-6362 mmu-mir-6364 mmu-mir-6369 mmu-mir-6370 mmu-mir-6371 mmu-mir-6372 mmu-mir-6374
mmu-mir-6386 mmu-mir-6391 mmu-mir-6392 mmu-mir-6394 mmu-mir-6398 mmu-mir-6400 mmu-mir-6405 mmu-mir-6407 mmu-mir-6418 mmu-mir-652 mmu-mir-6539 mmu-mir-654 mmu-mir-6541 mmu-mir-6546 mmu-mir-664 mmu-mir-667 mmu-mir-670 mmu-mir-6715 mmu-mir-677 mmu-mir-681 mmu-mir-684-1 mmu-mir-686 mmu-mir-687 mmu-mir-688 mmu-mir-6899
mmu-mir-6900 mmu-mir-6901 mmu-mir-6902 mmu-mir-6904 mmu-mir-6905 mmu-mir-6907 mmu-mir-6912 mmu-mir-6913 mmu-mir-6916 mmu-mir-6919 mmu-mir-692-2 mmu-mir-6921 mmu-mir-6922 mmu-mir-6925 mmu-mir-6926 mmu-mir-6929 mmu-mir-693 mmu-mir-6930 mmu-mir-6933 mmu-mir-6934 mmu-mir-6937 mmu-mir-6939 mmu-mir-6942 mmu-mir-6943 mmu-mir-6946
mmu-mir-6947 mmu-mir-6948 mmu-mir-695 mmu-mir-6951 mmu-mir-6952 mmu-mir-6954 mmu-mir-6956 mmu-mir-6957 mmu-mir-6958 mmu-mir-6960 mmu-mir-6962 mmu-mir-6964 mmu-mir-6965 mmu-mir-6966 mmu-mir-6967-1 mmu-mir-6967-2 mmu-mir-6969 mmu-mir-697 mmu-mir-6970 mmu-mir-6971 mmu-mir-6979 mmu-mir-6984 mmu-mir-6986 mmu-mir-6987 mmu-mir-6988
mmu-mir-6990 mmu-mir-6992 mmu-mir-6995 mmu-mir-6996 mmu-mir-6997 mmu-mir-6998 mmu-mir-700 mmu-mir-7001 mmu-mir-7002 mmu-mir-7003 mmu-mir-7006 mmu-mir-7007 mmu-mir-7009 mmu-mir-7015 mmu-mir-7016 mmu-mir-7017 mmu-mir-7019 mmu-mir-702 mmu-mir-7020 mmu-mir-7022 mmu-mir-7024 mmu-mir-7026 mmu-mir-7028 mmu-mir-7031 mmu-mir-7032
mmu-mir-7035 mmu-mir-7036a mmu-mir-7036b mmu-mir-7037 mmu-mir-704 mmu-mir-7042 mmu-mir-7043 mmu-mir-7044 mmu-mir-7048 mmu-mir-7051 mmu-mir-7052 mmu-mir-7053 mmu-mir-7061 mmu-mir-7064 mmu-mir-7068 mmu-mir-7069 mmu-mir-707 mmu-mir-7070 mmu-mir-7071 mmu-mir-7075 mmu-mir-7076 mmu-mir-7077 mmu-mir-7078 mmu-mir-7081 mmu-mir-7082
mmu-mir-7083 mmu-mir-7084 mmu-mir-7085 mmu-mir-7087 mmu-mir-7088 mmu-mir-709 mmu-mir-7115 mmu-mir-7116 mmu-mir-7118 mmu-mir-7119 mmu-mir-719 mmu-mir-7212 mmu-mir-7219 mmu-mir-7223 mmu-mir-7227 mmu-mir-7231 mmu-mir-7236 mmu-mir-7237 mmu-mir-7240 mmu-mir-744 mmu-mir-7578 mmu-mir-759 mmu-mir-761 mmu-mir-7647 mmu-mir-7650
mmu-mir-7653 mmu-mir-7655 mmu-mir-7657 mmu-mir-7661 mmu-mir-7663 mmu-mir-7665 mmu-mir-7666 mmu-mir-7668 mmu-mir-7670 mmu-mir-7674 mmu-mir-7675 mmu-mir-7679 mmu-mir-7681 mmu-mir-7682 mmu-mir-7685 mmu-mir-7687 mmu-mir-7689 mmu-mir-7a-1 mmu-mir-8090 mmu-mir-8097 mmu-mir-8098 mmu-mir-8100 mmu-mir-8102 mmu-mir-8104 mmu-mir-8105
mmu-mir-8107 mmu-mir-8112 mmu-mir-8114 mmu-mir-8116 mmu-mir-8120 mmu-mir-872 mmu-mir-875 mmu-mir-877 mmu-mir-92b mmu-mir-93 mmu-mir-9b-2
